Organism: Homo sapiens
Source: ScType database
Tissue: Liver

Expressed markers (5):
- ITGB1 (integrin subunit beta 1)
- CD44 (CD44 molecule (IN blood group))
- THY1 (Thy-1 cell surface antigen)
- ENG (endoglin)
- NT5E (5'-nucleotidase ecto)

Cell type: Mesenchymal stem cell, Liver
